positive regulation of telomere maintenance
Homo sapiens, Harmonizome dataset GO Biological Process Annotations 2015

Any process that activates or increases the frequency, rate or extent of a process that affects and monitors the activity of telomeric proteins and the length of telomeric DNA. (Gene Ontology, GO_0032206)

Link: http://amigo.geneontology.org/amigo/term/GO:0032206
Set type: biological process

Genes (7):
- ATRX (ATRX chromatin remodeler)
- DHX36 (DEAH-box helicase 36)
- POT1 (protection of telomeres 1)
- TERF2 (telomeric repeat binding factor 2)
- TINF2 (TERF1 interacting nuclear factor 2)
- TNKS (tankyrase)
- TNKS2 (tankyrase 2)
